Organism: Homo sapiens
Source: Probes & Drugs

Targets (4):
- NSD1 (nuclear receptor binding SET domain protein 1): inhibitor; biochemical pActivity 6.16
- NSD2 (nuclear receptor binding SET domain protein 2): inhibitor; biochemical pActivity 6.64
- NSD3 (nuclear receptor binding SET domain protein 3): biochemical pActivity 6.12
- EZH2 (enhancer of zeste 2 polycomb repressive complex 2 subunit): inhibitor; biochemical pActivity 6.6

Compound: compound 15a [PMID: 36642961]
